microRNA set: HERC2
Species: Homo sapiens
Database: miEAA, miRTarBase mature

microRNAs (12):
hsa-miR-1-3p, hsa-miR-1185-1-3p, hsa-miR-1185-2-3p, hsa-miR-192-5p, hsa-miR-193b-3p, hsa-miR-196b-5p, hsa-miR-382-3p, hsa-miR-382-5p, hsa-miR-4798-3p, hsa-miR-488-3p, hsa-miR-544a, hsa-miR-877-3p
